Organism: Homo sapiens
Source: Alliance of Genome Resources disease annotations
Evidence codes: IAGP association of genotype and phenotype; IEA electronic annotation

Associated genes (2):
- SLC19A3 (solute carrier family 19 member 3): implicated via orthology, IEA based on folt-2 (Cel)
- SLC19A2 (solute carrier family 19 member 2): implicated, IAGP | implicated via orthology, IEA based on Slc19a2 (Mmu)

Disease: thiamine-responsive megaloblastic anemia syndrome
A syndrome that is characterized by megaloblastic anemia, non-type I diabetes mellitus, and sensorineural deafness where the anemia and sometimes diabetes is repsonsive to high doses of thiamine, and that has material basis in homozygous mutation in the solute carrier family 19 member 2 (SLC19A2) gene on chromosome 1q24.
Identifier: DOID:0090117
Synonyms: Abboud syndrome; Rogers syndrome; SLC19A2-RELATED CONDITION; thiamine metabolism dysfunction syndrome 1; thiamine metabolism dysfunction syndrome 1 (megaloblastic anemia, diabetes mellitus, and deafness type); thiamine-responsive anaemia syndrome
Parent terms: is a autosomal recessive disease; is a thiamine deficiency disease; is a sensorineural hearing loss; is a megaloblastic anemia; is a syndrome; is a diabetes mellitus
